Organism: Homo sapiens
Source: Harmonizome dataset Klijn et al., Nat. Biotechnol., 2015 Cell Line Gene Expression Profiles
Set type: cell line
Association: gene-cell line associations by differential expression of gene across cell lines
Measurement: gene expression by RNA-seq

High expression (1164):
PSMD7 BRD7 MMACHC PDE8B CILK1 C9orf72 IQCH MUTYH EIF2B3 FGFRL1 MINAR1 TOE1 GDAP2 CDR2 EMC8 USP28 GNG13 SNORD38B MTMR2 WDR3 PRDX1 RNF220 SMS GAK SOD1
CNBD2 NKD1 DDX19B FNDC8 RERE CIBAR1 TUBB2B RNASEH1 MIR1227 TNKS SEMA3G TMEM175 XXYLT1 SCAF4 EARS2 PRR22 TPD52L1 KITLG DMAP1 LSG1 PKD1L3 SPAG17 DPH2 CEP112 AKR1A1
PDHA1 PCGF3 KDM4A-AS1 HSDL1 AIFM2 MIR2110 KREMEN1 ZNF721 TUBB2A SNORD2 CNOT1 DHODH LINC02878 GINS2 RFC4 ENTPD3-AS1 LOC100132731 NUDT13 ZSWIM5 HOMER2 RELL1 ENTPD3 SMYD2 ARTN ERI3
PARPBP SETD6 ANKRD23 ATP5ME IPO13 FAM43A PRR5-ARHGAP8 UNC119B MGAT5 EIF2B4 KIF2C MAML1 FAHD2B EIF2B5 LYPLAL1 UMPS MYH7B AIRIM CDK8 ANKRD36 DPYSL3 DDX19A TMEM44 UCK2 KDM4A
PIGM SASH1 LOC100287896 LOC100133039 IL17RD MIR3658 LOC100506083 SLC26A1 NCAPD3 CCDC163 ZMPSTE24 RASL11B TSPAN5 NUDT16 NODAL PTPRE TRIM41 MAPRE1 TIMM13 KIF3B ZNF77 GPR155 AVIL LARP1 ST3GAL3
MLEC UTP6 NOTUM ABCF3 GOLIM4 MIAT NFYC-AS1 MIR943 HNRNPH1 KHSRP AMOT CHAF1A HAS3 SERPINI1 NBPF14 POLD3 PPIEL KDM3B PLEKHJ1 FGFR1 GGH ANKS3 CDC23 USP7 TBCCD1
SLFNL1 LRRC69 ZWINT PRMT3 MIR4700 SGTA CCDC186 UROD IST1 UPF3B PCYT1A DNAAF1 TAF3 SLFNL1-AS1 ASPSCR1 FREY1 EIF3J GTF2F1 SOX13 RANBP3 NSMF KLHL11 AKIRIN1 PPFIBP2 ZNRF3
NDUFS5 SNORA81 FZD1 IDUA KNOP1 LYG2 CASP7 NSD1 SH2B1 RNASEH1-DT BLTP3B MSI2 GTF2A2 RSRC2 DVL3 ISY1-RAB43 CENATAC PSTPIP2 C12orf43 SNAPC5 CCAR1 ATMIN COX4I1 MAP2K1 RLF
RHBDL3 ZNF346 STAMBP TCF7 C17orf75 ZBED3-AS1 SAFB2 TIMM44 RASL10B PSMD2 MEST LMNB2 ZNF141 SRSF10 ADCY7 MRPL28 AGO2 ZDHHC9 LOC100129917 MED13 HDAC4 NELFA GALNT10 LOC732360 TDG
TARDBP ATXN1L PPIE RRN3 URB1 DGKQ CTPS1 WASHC3 CSTF3 PEAK1 SDCCAG8 ISY1 LOC653712 PREB NSRP1 EIF4E SLC7A6OS PRSS36 FAIM WDR53 SLC7A6 MIR3656 PLCD4 TTC9 TIMCC
PSMD11 ZNF670-ZNF695 KLHL25 RTF1 EIPR1 FAF2 ATG101 UBN1 GP1BA HNRNPH3 PIPOX ANKRD39 TIMM17A NLE1 CFAP20 MRPL3 BTBD2 YY2 MPIG6B CCDC150 PLPBP GSTA4 HARS1 TXNL4B MAEA
TADA2A SNORA4 DNM3 RBM12B-AS1 ADM5 MSI1 MIS18A SUPV3L1 TM9SF4 IGSF8 LYAR GOT2 RNF43 ASXL1 PAPSS1 LRRC49 CFAP20DC TRIT1 NFYC SLC4A8 LSM1 PCBD2 NUFIP2 DUS3L ATP6V0B
NRCAM SNORD25 DDI2 PDRG1 VGLL4 ZXDC CCNB2 MRPS9 EMP2 DHX38 MFSD2A CMC2 IL13RA1 ORC6 SRCAP ERAL1 TTLL7 CNNM3 AP3D1 NXF1 HECTD3 MIR1248 DBR1 PAK1 SNORA63
SPEN TAF1C GOSR1 CTDSPL2 MKI67 ERVK13-1 MFAP1 DNAJC9 RPLP0P2 GLYR1 COG4 NFS1 PABPC4 MRPS22 PIGG DNAJC9-AS1 TIPIN LOC339666 ORC2 RPSAP9 FAM222A AP3M1 PIAS4 SNORD96A CACTIN-AS1
MIR3940 PDE6B BMP8A CELF1 KLF4 ETF1 MCM2 ERMAP DKC1 GTF3C1 ASAP1 SLC51A TRAP1 SLC7A1 GJA9-MYCBP UNC5CL DLX4 SUPT6H CACTIN UQCC6 STK38L LOC100507373 RNFT2 NUP160 SRRM2
SART3 USP10 MYCBP DNAJC7 MIR4745 EIF4EBP2 SVBP MRAP ARHGAP32 RBM12B SLTM DISC1 KHDC1 AP1G1 MAP3K15 YBX1 ASF1A PDE5A FRAS1 DNAJA3 POLR2C TET3 PMCH SLC49A3 ACAA2
TRIM52 LETM1 ATAD5 RBM17 ZNF500 GOLGA2P5 ZNF695 TCF12 SRSF9 TEDC2 LRP4-AS1 NSD2 OTUD6B MSMP RCC2 MACROH2A1 LOC100507053 BRF2 TAOK1 RMND5B LINC01144 TUBGCP4 YJU2 JPT2 COPRS
RARS2 EXO5 B4GALT2 SNORA50C LOC100130856 SNORD30 FUS DANCR APC ZNF148 WDR24 NUDT4B TMEM25 SCARNA22 KIFBP SRP19 CLYBL RMDN3 SENP5 THYN1 HNRNPAB FBXO21 MFAP2 ABCC5 ZNF555
LRP4 ZNF833P MBD3 SCAND1 CDAN1 LPAR6 CREBBP DDX21 LSM7 EIF4E2 DCPS ILF3 SATB2 COLEC11 R3HDM1 KRI1 EBNA1BP2 ZNF205 DOT1L NFE2 KIF26B ZNF595 ZCCHC14 SETD1A PPP1R3B
SPAG5 WWP1 KARS1 AKAP8 FBXO31 DNASE1 MALT1 HELLS ELAVL1 DAPK2 METTL21A AXIN2 AATF RUNX1 EEPD1 ANP32A ANKRD16 SNORA55 SYCP2 LOC283922 ZNF205-AS1 ZWILCH E4F1 LMNB1 JAKMIP3
ETV5 RAB38 EEF2 PPM1L ITGB1BP2 VPS26B FBXO45 BRICD5 GALNT6 SAFB TMEM143 TRA2B GFER ZFHX3 MYLK2 LAMC1 TRMT10B ATP2A1 TFCP2 SLX4 RNF169 RBP5 PDPR HNRNPA2B1 DNAJB11
RPS8 CACHD1 GPCPD1 NUDCD2 RIOK2 ANKRD19P GRIN3B MIR3176 RPS28 LCMT1 NDUFS7 ECD IFT46 PLEKHB1 KEAP1 NOB1 PDP1 SRRM2-AS1 NMRAL1 RUVBL1 DNAAF8 HIBCH PDCD10 RFWD3 ZNF174
LRP2BP TCF3 LOC150776 LARP1B DND1 DHRS11 DNAJC11 MSRB2 TLK2 CDC14A ZNF830 LCTL CEP20 UIMC1 POLR3E FP6628 TRAPPC4 PPT1 HNRNPM CHD1 UVSSA MRPL18 MTMR10 SNORA64 CENPN
MYO5A RAB30-DT APIP ACP4 INTU MAIP1 MIR632 DDX41 DNAJB13 SLC38A7 HAUS8 CHD4 MPHOSPH6 KPNB1 ZSCAN32 TTBK2 PLAGL2 LGALSL PTK7 OSBPL11 CDK11A ZNF358 TOPBP1 ACAD9 CYFIP1
VPS4A NOXO1 ZNF263 FOXRED1 RNF168 PTBP1 BAG4 FAM241B RAB3B LRRC20 OIP5 RAB6A RGP1 LOC100129924 S100A3 GNG3 IFI27L1 UBXN7 WDR74 USP39 HAUS5 RBM20 DNAJC19 HDAC8 GCNT1
SYT7 CPSF7 RORA GNA11 ABHD1 MLST8 DOHH SUZ12 POLR2E TCF4 FZR1 ATG4B LOC730098 PHKA2 LOC113230 PSMC1 PDHX PPP2R1B CASZ1 VMA21 ZNF280C MAPDA KLHDC4 CKAP5 FAM193B
RAB24 MTNAP1 AVEN TMEM67 FRY RAD21 CTNNA1 FCSK GAN ABHD2 LINC01089 MED8 CFDP1 FANCD2 THAP3 SNX4 RFK CROCCP3 RANBP10 ABI1 C1orf50 DDX55 PHAX CCDC86 BRMS1L
TMEM209 SNORD46 CCNF PRR5 GPRC5B CEMP1 C1RL-AS1 LRCH3 LOC100508782 MGRN1 GIGYF2 DNASE1L2 TANC1 CAMK2A TCERG1 CA5BP1 DTNB TREX2 CEP70 CCDC142 PPIH VBP1 ING5 STIP1 ACTR3
NDUFAF4 UQCC3 NONO MAP2K7 LHB IQCK SNTB1 VDAC2 SCARNA12 SNORD26 PANK3 RPL32P3 LOC100507520 EME2 SCML1 RHBDL1 METTL22 HSBP1 WDR59 CCDC24 ETV3 NDUFAF1 VWA5B2 ZRSR2 TGS1
LUC7L3 MAN2A1 ABCB7 COQ9 MYCL TERF2 SRPK3 NUP93 RCN1 SDC1 CIAPIN1 SLC37A4 HAT1 SYNCRIP TSPAN33 ZNF732 HAUS6 ZNF252P-AS1 PFN2 SSRP1 ZNF621 NDUFAF7 EIF4A2 ARMC8 JPX
TBX10 POLA1 CATSPER3 SNORD29 SEC24C SLCO3A1 ZW10 UTP4 LRRC45 DYNC1LI2 DDX52 OTUD6B-AS1 TPX2 MRPL22 PAXBP1 SLC25A10 KANSL2 TAF15 MYH11 WWP2 BRD8 MTCH2 PIP4K2B SLC25A34 SDHB
CDC34 NSD3 TFAP4 COX11 CPNE1 NFATC3 SNX25 DCTPP1 BOD1 C19orf25 MPHOSPH9 FANCG PSPN LOC100505870 LOC399900 RBM39 FANCB ATG4D MYL5 ZNF691 PBLD DCAF13P3 CTNNBL1 PRPF38A METAP1
ASH2L HYPK LOC100287329 RAD21-AS1 NPRL3 SF3B3 THSD4 PDCL3P4 FAM168B CD46 MAPK15 LCLAT1 CTBP1-AS LOC652276 TFRC PHKA2-AS1 SPOP PAM16 SEMA6A PDXDC2P SAP30L-AS1 CHCHD6 RPAP1 ZNF827 PET100
FOXN3 MRPL47 SAAL1 P2RY11 CAMLG LNP1 RAB11FIP3 SHF WARS2 HDAC3 NUDT16L1 PAIP2 NAA25 OSGIN1 NDE1 TMEM161B FAM86HP TSNAX-DISC1 MTERF1 LOC100127974 ANKS1B KDM8 ZFP69 TYW5 RP9P
LOC642846 SNAPC3 NLGN3 CHEK1 ATP6V0A2 ANP32CP LOC90784 GNAL SLC35B1 EMC3-AS1 ZNF503 PNLDC1 SRSF1 RABL2A ADGRL1 DDX46 CTPS2 CCDC78 HDGFL2 LIPT2 ATP5IF1 THBS4 SAT1 STRA13 UBA5
EDC4 OTUD3 ZNF697 HSPA9 ZNF557 CNNM2 ZNF608 NAIF1 ZNF121 PEX14 LOC100289097 TMEM129 TTC14 ERCC3 RAD54L RELL2 VAC14-AS1 CRIPAK RYK SCLY LARGE2 KLHL42 SH3BP4 MMD ACTR6
MAPK6 XAB2 SENP2 ZNF354B HIRIP3 GATC TASOR2 LOC220729 BUB1B PTPMT1 RTKN2 PHF12 ZNF554 GANAB FANCD2OS EIF4G1 PARL CDCA8 ELL3 MAML2 TMEM87A RBM4 THOP1 BMS1P4 AGBL2
CYP1A1 MON1B CDC20 GABPB1-AS1 BLMH ZNF57 ZNF207 RFC5 SNHG4 SNORA50A EEF2KMT ACBD6 ZNF75A CTBP1 RNF40 PEX12 NEBL ADAM10 ABCA11P PRKRA KLHL15 SRPRB TBC1D31 PHKG2 OGFOD1
SMAP2 MYO19 NFRKB NEDD9 LRIG1 SLC25A4 ANP32A-IT1 LOC730101 PSMC3 HMGN3-AS1 SOCS7 TENT4B CHTF18 LINC00471 PRR7-AS1 CEMIP FOXJ3 PAK2 DDHD2 TECTA SEMA4D SRRT NDUFA2 SPINDOC ZNF512
UBE2D2 POLR3A SNX1 CDK11B OPA1 CCNH SNRNP25 MIR3655 PRR14 SNTB2 ANKHD1 MIR4712 MRPL54 RFX7 IREB2 TACC2 SBSPON DESI2 PIN4 CNOT9 CCER2 CAP1 SENP1 PUM3 EXOSC2
ALG3 TSSK4 SNHG9 FAM117B RABEP2 BCLAF3 CLUHP3 PIGA TSPOAP1-AS1 VAC14 MASP2 SNORD38A EXOSC3 CLPB MTBP ECE2 SNORA10 KDM7A-DT CDV3 SCNN1A ELAPOR2 GCNA IWS1 ZNF408 ATAD2B
GEMIN5 PDIA5 UBR1 MT-TL2 ZNF689 TMED1 NCAPH LINC02210 ACTL6A UBE2I SNORD14D RAD51C ANP32AP1 HSPD1 DONSON CIAO3 TESK2 IFT38 LMF1 VEPH1 LOC100131373 RCL1 CCDC138 HDIP1 SNORD80
ELMOD3 HMBS LIG3 PPP2CA MAFG-AS1 GAPDHS CSRP2 CDK12 AFMID DLG3 UBE2B TERF1 CRYBG1 WDFY2 ANKHD1-EIF4EBP3 SLC30A3 GTF3C3 MAT2A RCAN1 MINDY2 ULBP3 XTBD1 LOC728715 LRP6 SLBP
TRAPPC12 HAP1 COL11A2 KIF22 TIMM8B WDR55 PAQR6 PCBP1-AS1 C8orf76 CC2D1A HPS4 SPEN-AS1 MFAP3 RPL39 HSF2 GSE1 TMEM45B KANSL3 SCMH1 TAMM41 BAMBI ZSCAN29 RPS6KL1 HMGB3 RTN4IP1
CPED1 GSPT1 TCP1 MATR3 ACP1 SLC71A3P MUM1 HNRNPA1 NPIPB11 IKZF4 ERI2 PAGR1 FAM32A PALD1 RBM12 LARP4 TRPS1 TMPRSS5 JMJD7 MEIOC FARSB DCAF15 ALG1 PDPK1 SPIN2B
TRMT61B GCSH DDHD1 ALDH7A1 LOC731605 PGAM2 SHROOM3 CORIN ZNF620 USP37 MPL ZCCHC10 SZT2 SCARNA27 SUZ12P1 INO80 LARS2 CNTF SPNS1 ZHX1-C8orf76 GIN1 KDM1A CABYR BTBD10 KMT2B
NDUFA9 SNORD22 POLR2D FEM1A GPATCH4 C11ORF48 KAT7 CHML EIF2B1 TUFM SHLD1 FAM53C LOC100129534 NR2C1

Low expression (437):
CSNK1A1, FBXO33, KTN1-AS1, COPE, ZNF622, DUSP18, LCA5L, LRRC23, FKBP8, SSBP4, PRH1, FITM2, IQUB, CHKB-DT, PTOV1-AS1, PPIL6, ZNF175, ACTA2, ZNF137P, CCDC85B, ZNF350, EPS15, CISH, TMEM121, LOC646626,
MAN1B1-DT, PMS2P5, SLC66A3, RBM44, PCED1B, MKLN1-AS, NFKBIE, EEF1AKMT3, ZBED1, APOLD1, CD99P1, ETFBKMT, HIBADH, UBA52, ZFAND6, ZNF701, STAT6, CCDC192, PPP1R11, XRN2, HEMK2, OTULIN, GET1, PTRH1, KLF6,
FANK1, AKNA, TTC21A, GAL3ST3, ATP6AP2, FBXL13, FKBP1A-SDCBP2, BTD, TMEM160, MCTS2, CFAP184, ZNF133, STK4, TTLL11, LINC01588, BBS12, PPP1R36, ABHD16B, FAM87B, SLC38A9, FLVCR2, MRFAP1L1, NDUFA13, MIR658, H2BC4,
LOC100130987, STK4-DT, LOC100506860, TMEM106B, ZNF83, TIMP1, GMIP, SNX5, KIF9-AS1, LOC100270804, JUNB, ZNF101, CDKL1, ELL, CITED2, CEBPB, LRRC27, MIR2277, TCAF2, SSR4P1, ARHGAP10, SNRPB2, LOC100507507, BET1, SH3BGRL3,
PNPLA8, SLC15A4, WASHC1, RPP38-DT, FAM13A-AS1, ZNF578, TAOK3, JAK1, DNAAF19, DNAH5, CDC42, DNAJC5, PRKCD, TCP11L2, GMFG, SPACDR, ARF6, ENTPD6, ZSWIM3, BCL10, DPH6-DT, PPP1R9B, NAA20, SLC25A1, DYRK3,
PIERCE2, IGDCC4, SLC67A1-AS, IGF1R, BLOC1S4, SLC25A42, ZNF432, PYGB, TMEM219, MTURN, NR2C2AP, SCARF2, STX12, TRADD, DNAI4, CDC16, H2AC11, JUND, RALB, KAT14, GBP2, FKBP1A, SMIM26, IMMP2L, TMEM50A,
WDR19, ZNF615, CLTCL1, SLC8B1, TBC1D2B, SEC23A, PET117, ACSBG1, LOC439994, CASC2, RRAS, ZBTB21, CSPG4, MIR4728, IKZF2, CSF1, EDEM2, ATP13A1, KLHDC1, CFAP44, SLC25A40, CYB561D1, SEC23B, CASTOR1, SLF2,
RPGR, RASAL2-AS1, PRECSIT, LITATS1, APRG1, ANKRD34A, SHISA5, NXT1, DAP, GAS6-AS1, ZNF611, MARCHF6, H2AC13, NUDT18, MIR4315-1, SNAPC1, YWHAB, DSTN, WFDC3, SEMA4B, LAPTM5, ZC3HAV1L, NANP, KTN1, PPP1R15A,
RAET1E-AS1, PNPLA2, RMC1, LINC-PINT, CFAP69, ABCB8, PROCR, PTGES, TSSK6, KXD1, LOC390937, RIOK3, NLRP1, ZNF714, TWF2, ZC2HC1A, SGK2, ARFGEF2, MOSPD3, TAX1BP1, VASP, TCEA3, DZANK1, PLTP, SSC4D,
MATN1-AS1, KLRG1, NAB2, CSRNP1, BRI3, ZNF300, VILL, RGS19, ZNF774, ZNF395, TMEM250, RP2, LYST, RFXANK, ELF1, LOC100286925, PSMG2, LDAF1, PAXX, MGC72080, RASA3, DGCR6, DENND6B, ABR, GPD1L,
PHLDA3, USP27X-DT, DNMBP-AS1, OPRL1, AGPAT3, CFL1P1, UPRT, SERTAD2, EFNA3, CMBL, BCL3, UBE2V1, CXCR5, HLCS, TMEM60, CCDC157, GSTK1, PEDS1-UBE2V1, DISP2, TSC22D4, CCT5, LOC100505942, ANXA11, FOXD2, PRR29,
PACS1, RHCE, AGAP11, BLOC1S3, PRELID3A, GABARAP, C1orf53, MGST3, PRPF6, FOSB, SLC31A2, LINC01003, ATP6V1B1, BBC3, CMPK1, PPM1N, APMAP, ARMC2, PGM1, TOLLIP, KIF16B, FXYD5, FAM161B, RABGEF1, CASD1,
RELB, LY6K, TM7SF3, NR3C2, RPL23AP82, RTN2, IQGAP1, CTBS, SCARF1, RNF114, SPATA1, ZNF28, EPS8L1, TNFSF12-TNFSF13, FLNB-AS1, TNFRSF10C, OTUB2, PTP4A2, PLEKHA4, CRIP2, ZMAT3, LIMA1, CD22, ANKRD33B, RILP,
ULBP2, LDB3, FZD7, MYL12B, TANGO2, ABTB1, BCAP29, SESN2, H2AC6, CCNI, FLNB, NEK6, SYTL3, CD151, SNX21, SYS1, ASL, PTPRH, GATAD2A, HPS6, CCNG2, RGS10, ZFYVE21, SNORD17, CCDC126,
EIF6, ACOT8, ARAP1, SFXN3, CPEB3, ADIRF, STAM2, FOS, C19orf73, CZIB, GTF2IRD1P1, ARMC6, LINC03124, TNFRSF14, ABCA15P, TMEM248, TRIO, HOMER3, HERPUD2, APOBEC3C, PLB1, CCDC146, CYB5R3, MARCHF8, SURF1,
POLD4, SMIM14, CHURC1, RNF135, CDCP2, LRCH1, ABLIM3, KCTD11, TMEM139, MMRN2, PTPRA, SLC22A4, AHCYL2, DMAC2L, IGBP1, ALS2CL, VAPA, ZFYVE1, GNG5, INPP4B, USP2, RNY5, DNLZ, NFKB2, TBC1D25,
AHDC1, MOK, RAB27B, DNAJB9, FAM76A, NAPB, LIPA, MIMS1, INSR, ZNF329, RAB5B, RHOA, CHD3, PPDPF, MATN1, ZSCAN2, SUMF2, NPC1, PLEKHH2, ITGB2, MIR210HG, CAPZA2, ZFP36L2, H2BC17, RUNDC3B,
STX7, PTPN7, SPCS3, SEMA3C, MTRNR2L1, H3C2, LOC100506990, WASHC2A, VPS50, OSTM1, SERTAD1, FRMD8

Gene list: NCI-H520
